BACH1 (BTB domain and CNC homolog 1)
Homo sapiens, ChEA3 tissue library, colon

Content: genes co-expressed with the factor in samples of this tissue

Co-expressed genes (300):
LYST, AHR, CREBRF, C9orf72, ARL5B, DENND4A, HIVEP2, GPR132, AC013264.1, PNRC1, TNKS2, TET2, UVRAG, XRN1, CPEB4, JMJD1C, NR4A3, GPR183, CD80, DOCK10, HIVEP1, RP2, AOAH, ZBTB1, GNA13,
SAMSN1, ZNF267, CYRIA, AFF4, PRDM1, ZNF654, MPEG1, ANKRD44, FCER1A, ZFX, NCOA2, CYSLTR2, PRMT9, CYLD, KLF3P1, HLA-DPA1, PTGS2, RASGEF1B, QRSL1P3, ATF2, TRAF1, NONOP2, RP11-254B13.4, ATXN7, TUT7,
CD83, IL1B, DAPP1, MAP3K1, PIKFYVE, HLA-DOA, ATAD2B, ZNF331, ABCA1, PIK3CG, FGL2, GPRIN3, ST8SIA4, CSF1R, ZNF148, ZNF292, NAMPT, AKAP13, LCP2, SFMBT2, RP11-10L12.2, SERPINB9, NAMPTP1, NFKB1, FOXN2,
RPS16P5, RP11-277I20.3, ZEB2, C5orf58, STX11, LNPEP, MAP3K8, RP11-34E5.4, LDLRAD4, CCL3L1, NLRP3, FNIP1, ETV3, C17orf107, FCF1P5, RESF1, NFKBID, SSH2, IL18BP, AC010733.5, MTCYBP3, NOTCH2NLA, SLC8A1, KDM6B, RNF144B,
CD1C, KLHL28, UBR3, RNF169, PTPRE, BCL6, BCL2A1, NR4A2, CCR5, RNF13, RLF, CEP350, MEF2A, TENT4B, ZNF800, RPS3P2, MORC3, RAB8B, DPYD, TIFAB, NDEL1, DISC1, HIPK3, MBNL1, CH17-8C20.5,
HIPK1, STK17B, HBP1, ADGRE2, HPS3, CELF2, ANKRD12, CAP2P1, HLA-DRA, PCNX1, CREM, NANOGP4, ATP7A, PLAUR, CD86, CEP85L, GCNT1P3, MS4A4E, MARK2P8, LIPN, FOSL2, ZNF516, INO80D, CLEC10A, HLA-DPB1,
CD1B, P2RY14, EGR2, PHACTR1, ELMO1, HLA-DRB4, ADA2, DSE, OR5B21, RPL32P1, LY9, KLHL24, RB1CC1, HACD4, CD4, MRPL37P1, ARID4B, N4BP2, SMCR8, SLED1, TTYH2, NAP1L4P1, DUSP10, TASL, ATXN1,
DOCK11, GRK3, PSMD8P1, CIITA, ARID4A, SGMS1, HERC1, ICAM1, ZNF460, NR3C1, RC3H1, TLR2, ARHGEF6, JMY, FPR3, OR52J1P, KDM6A, RAB33B, GPR84, BRAF, CD1E, FLT3, CLEC7A, SEMA4A, TIPARP,
ASTL, RPS26P21, TLR6, NCOA3, RP11-470B22.1, PFKFB3, CREB5, PELI1, RP11-575G13.2, RP11-456P18.2, HPS5, ITGA4, RP11-638I2.10, ZNF141, SHOC2, ELF1, CXCR4, VPS13C, SAMD8, PARP8, PJA2, UBE2D1, YBX1P8, CLEC4F, PCGF5,
ZHX2, RP11-571F15.2, DAPK1, RASSF5, ZNF407, PNPLA8, SLAMF7, TCP11L2, SLC12A6, MAP3K2, TBC1D5, CCL4, GPR65, JAK2, DPP8, CD300LB, EDEM1, PIK3R5, NINJ1, PTPRC, FKBP15, RCBTB2P1, SNX20, DOCK2, WAPL,
REST, RP11-404O13.4, RP11-848G14.5, LPXN, EIF4EP1, CASS4, PIK3AP1, ADGRE4P, RGS17P1, ARAP2, CCSER2, ATP11B, DIP2B, ZNF415P1, ITSN2, FGD4, ADPRH, HLA-DPA2, SRGN, JARID2, RLIMP1, VCPIP1, TMEM273, RPS2P44, RP11-925D8.3,
FCGR2C, IL10RA, SCN4B, NCOA4, MTATP6P14, SKIL, LILRA1, AFF1, RP11-16E23.4, ENTPD1, MTMR3, ARL4C, DNAJC19P5, ZBED6, IGSF6, FGD2, SAMHD1, ARHGAP5, RP13-228J13.8, LRRC37A15P, C10orf105, AP4E1, MTND1P5, TMPPE, CHMP1B
